# protein lipidation (GO:0006497)

Organism: Drosophila melanogaster
Source: FlyEnrichr library GO Biological Process 2018
Set type: genes annotated to a Gene Ontology biological process

Genes (63):
- app (approximated)
- Atg12 (Autophagy-related 12)
- Atg16 (Autophagy-related 16)
- Atg18a (Autophagy-related 18a)
- Atg18b (Autophagy-related 18b)
- Atg4a (Autophagy-related 4a)
- Atg5 (Autophagy-related 5)
- Atg7 (Autophagy-related 7)
- CG10344 (uncharacterized protein)
- CG11975 (uncharacterized protein)
- CG13029 (uncharacterized protein)
- CG13978 (uncharacterized protein)
- CG1407 (uncharacterized protein)
- CG15880 (uncharacterized protein)
- CG17075 (uncharacterized protein)
- CG17195 (uncharacterized protein)
- CG17196 (uncharacterized protein)
- CG17197 (uncharacterized protein)
- CG17198 (uncharacterized protein)
- CG17287 (uncharacterized protein)
- CG18810 (uncharacterized protein)
- CG4483 (uncharacterized protein)
- CG4676 (uncharacterized protein)
- CG4907 (uncharacterized protein)
- CG4956 (uncharacterized protein)
- CG5196 (uncharacterized protein)
- CG5342 (uncharacterized protein)
- CG5880 (uncharacterized protein)
- CG6790 (uncharacterized protein)
- CG7990 (uncharacterized protein)
- CG8314 (uncharacterized protein)
- Charon (charon)
- Dnz1 (DNZDHHC/NEW1 zinc finger protein 11)
- Dpm1 (Dolichyl-phosphate mannosyltransferase subunit 1)
- Dpm2 (Dolichyl-phosphate mannosyltransferase subunit 2)
- Dpm3 (Dolichyl-phosphate mannosyltransferase subunit 3)
- GAA1 (Glycosylphosphatidylinositol anchor attachment 1)
- GABPI (beta4GalNAcTB pilot)
- Hip14 (Huntingtin-interacting protein 14)
- Mppe (Metallophosphoesterase)
- Patsas (patsas)
- PGAP2 (Post-GPI attachment to proteins 2)
- PGAP3 (Post-GPI attachment to proteins 3)
- PGAP5 (Post-GPI attachment to proteins 5)
- PIG-A (Phosphatidylinositol glycan anchor biosynthesis class A)
- PIG-B (Phosphatidylinositol glycan anchor biosynthesis class B)
- PIG-C (Phosphatidylinositol glycan anchor biosynthesis class C)
- PIG-G (Phosphatidylinositol glycan anchor biosynthesis class G)
- PIG-H (Phosphatidylinositol glycan anchor biosynthesis class H)
- PIG-L (Phosphatidylinositol glycan anchor biosynthesis class L)
- PIG-N (Phosphatidylinositol glycan anchor biosynthesis class N)
- PIG-O (Phosphatidylinositol glycan anchor biosynthesis class O)
- PIG-P (Phosphatidylinositol glycan anchor biosynthesis class P)
- PIG-Q (Phosphatidylinositol glycan anchor biosynthesis class Q)
- PIG-S (Phosphatidylinositol glycan anchor biosynthesis class S)
- PIG-U (Phosphatidylinositol glycan anchor biosynthesis class U)
- PIG-V (Phosphatidylinositol glycan anchor biosynthesis class V)
- PIG-Wa (Phosphatidylinositol glycan anchor biosynthesis class W a)
- PIG-Wb (Phosphatidylinositol glycan anchor biosynthesis class W b)
- PIG-Z (Phosphatidylinositol glycan anchor biosynthesis class Z)
- por (porcupine)
- rasp (rasp)
- Zdhhc8 (Zinc finger DHHC-type containing 8)
